dobutamine
Homo sapiens, Harmonizome dataset GeneRIF Biological Term Annotations

A catecholamine that is 4-(3-aminobutyl)phenol in which one of the hydrogens attached to the nitrogen is substituted by a 2-(3,4-dihydroxyphenyl)ethyl group. A beta1-adrenergic receptor agonist that has cardiac stimulant action without evoking vasoconstriction or tachycardia, it is used as the hydrochloride to increase the contractility of the heart in the management of acute heart failure. (Chemical Entities of Biological Interest Ontology, CHEBI_4670)

Set type: biological term
Association: gene-biological term associations from literature-supported statements describing functions of genes
Measurement: association by literature curation

Genes (4):
ADRB1, ADM, EDN1, NPPB
